Disease: PEHO syndrome
Species: Homo sapiens
Database: Rat Genome Database disease ontology annotations
Description: A brain disease that is characterized by extreme cerebellar atrophy due to almost total granule neuron loss.
Identifier: DOID:0080539
Synonyms: infantile cerebellooptic atrophy; PEHO; progressive encephalopathy with edema, hypsarrhythmia, and optic atrophy
Parent terms: is a West syndrome; is a neurodegenerative disease; is a brain edema; is a optic atrophy
Evidence codes: EXP inferred from experiment; IAGP association of genotype and phenotype; IEP expression pattern

Genes annotated directly (3):
- IGF1 (insulin like growth factor 1): IEP PMID:11701291
- KIF1A (kinesin family member 1A): IAGP from ClinVar PMID:25265257
- ZNHIT3 (zinc finger HIT-type containing 3): EXP from CTD; IAGP from OMIM; IAGP from ClinVar PMID:25741868; 1 more
